Organism: Homo sapiens
Source: ChEA3 tissue library, muscle
Content: genes co-expressed with the factor in samples of this tissue

Co-expressed genes (300):
NOPCHAP1, CLN5, RPAP2, HELB, RP11-124L9.2, TEX9, PDE6A, CCDC30, ZNF37A, ERVW-1, C12orf76, TPH2, C4BPB, B4GALNT2, SFT2D2, ZNF347, CCDC125, ATXN3, SLC27A5, INTU, KYNU, CYB5R4, SPATA6L, SLC14A2, ZNF37BP,
MTRFR, SLFN12L, AL023806.1, LCLAT1, POU5F2, FRK, RP11-307A17.2, PGBD2, CYP3A5, SSTR2, ZNF26, GLB1L3, CFAP69, ACSM2A, FAM241A, ZNF780A, HLA-DQA1, KLRD1, GALR1, ATP9B, FAM228B, NIBAN3, ADAM32, AC008072.1, ZNF519,
OLA1P3, ZNF471, DDHD1, EFHC1, ZNF493, FCRL5, IGFL4, CEP43, FSIP2, UNC80, KIAA1328, WDPCP, ALG11, RP11-455G16.1, TCAF2, RP11-646I6.3, FAM221A, RP11-169L17.3, ADGRF1, FBXO15, GSTO2, STK33, ZDHHC15, SRD5A1, SPEF2,
ITK, ZNF480, TIGD1, SULT1C5P, CCDC122, ANKLE1, OR7D2, ZSCAN30, ZNF670-ZNF695, ADAMTSL3, RP11-536C10.3, CCDC144A, IKZF3, PLEKHD1, ZNF470, EFCAB3, CHP2, WTIP, APOL4, IYD, ZNF200, SULT1B1, CTD-2554C21.2, LRRC57, KIR3DX1,
ZC3H11D, RDH16, KPNA5, ZNF793, DELEC1, ODF2L, C2orf81, NXNL2, ZNF506, MIPOL1, CCDC169, INO80C, ZNF426, TMEM236, WHAMMP3, RASEF, SLC35E3, SFXN2, RP11-10O17.1, CDKL5, CA5A, REDIC1, NPFFR1, ANXA13, TRAPPC3L,
MMS22L, ASTN2, GOLGA2P5, HLA-L, FAM47E, CYB5R5, ARHGAP15, TBC1D32, RP11-74M13.4, ZKSCAN3, AKR1B15, REL, ORC4, XRCC2, SZT2, MTO1, CA5B, ASB3, PCDHA4, SMAD2, ZNF788P, WHAMMP2, RAD51D, TMC2, PDE12,
CCDC148, IQCF3, KLHL6, KIF6, BLOC1S6, ZNF445, CTD-2311M21.2, ABHD12B, RP11-226E21.4, PATE4, SIGLEC8, TMEM212, ALPK1, ANKRD36BP2, OPHN1, DPY19L2P2, NPAP1, ZNF382, PRDM7, CLLU1, UTS2B, KIAA2012, FGF13, HSD17B2, FMO5,
ADH4, RILPL2, MCF2L2, SHC4, HYKK, PUS7L, RP11-308D16.2, RP11-386I23.1, FOXL2NB, PARP15, SACK1F, EYS, RP11-749H20.3, PEX26, C8orf34, UGT1A1, TESPA1, C12orf60, FAM227A, POTEC, ACSBG1, ACBD7, SLC22A25, TMEM45A, KLF8,
HINFP, EPPIN, GOLGA2P11, MAB21L3, ZNF224, CCDC171, CYP46A1, NEDD4, POU2AF1, SERPINA10, SHPRH, TBC1D8B, FTO, EFCAB12, MOBP, CSMD3, EFCAB6, RP11-111M22.2, LRRK1, SPTLC3, NME7, HTN1, CCDC144BP, ZNF891, DYNAP,
B3GAT1, CRYBB2P1, CFAP54, RGR, ATP10B, TPK1, RP11-47I22.4, SLC37A2, SCIN, XKR4, NANOGP1, CPN2, ZNF571, TTC34, C4orf36, ZBTB8B, ACSM2B, TSPAN10, ZC3H12D, CECR7, RP11-44F14.1, DISP2, CTCFL, ZFP14, MORC4,
ZNF101, RP11-153M7.3, PDZD9, POC1B, RPS6KA5, LINC02898, THUMPD1, KCNV1, SUCLG2P4, TEX35, CD226, GK5, HTRA4, SCN1A, SCD5, GVQW1, ZNF660, SCG3, RP5-1000K24.2, SPINK9, ZNF527, RBM28, MAGI2, NTRK3, DCDC1,
DNAH7, CYSLTR1, AP002962.1, SLC6A20, FAM135B, PPP5D1P, PLA2G4D, AC073065.3, PRDM5, MGAT4C, SHISA9, GYG2P1, RP11-484L7.2, TOGARAM2, TCF23, NWD1, MARVELD3, WDR93, FRRS1L, DNTTIP2, FBXO24, TMEM192, TPTE2P2, SLC19A4P, OR11A1

Transcription factor: ZNF562 (zinc finger protein 562)
